# Pof (Painting of fourth)

Organism: Drosophila melanogaster
Source: ChIP-Atlas target genes
Method: ChIP-seq peaks within 1 kb of the transcription start site, averaged over public experiments; at most 1,000 genes are listed

Genes ranked by mean peak score (1000):
ORY, zpg, Rexo5, rumi, Usp12-46, CG7029, beta-PheRS, Mgat1, CG43308, RpS4, Rme-8, l(3)80Fg, CG2604, CG14664, RpS20, CG17271, CG7115, Tmf, CG14435, dmpd, Tsp42Ee, Tsp42Ed, unc-5, Smg5, Ance,
eIF3k, Cpsf160, Asx, Pss, Nubp2, l(3)73Ah, CG32163, CG9886, CG34447, Alg9, ND-20, retm, frj, Letm1, Ir60b, Tim10, Ppcdc, CG42497, CG42496, tefu, Hsc70-4, CG11788, CG10444, CG1620, RpL31,
CG12929, Spn88Eb, Mau2, Taf7, EMC1, twit, CG6833, CG6073, CG34130, ifc, mRpS10, Art3, Socs36E, CG17681, Agpat4, vir, Ice1, Polr2H, CG11247, mop, CG34316, hid, vsg, SH3PX1, Snap29,
Hrb87F, CG5554, B52, mub, Tom7, CG8229, CG33199, CG10139, Sfmbt, CG5439, CG43925, VhaPPA1-1, Top2, CG10026, RpL11, CG5916, Mic26-27, bdg, mbc, Nup98-96, r2d2, Herp, alpha-Catr, CG16787, Sfp26Ad,
Gpdh1, CG5515, dup, SRPK, eEF1alpha1, Rassf, CenB1A, PolQ, Naus, Fbxo42, CG3045, tub, ERp60, Drat, Cyt-b5, HBS1, CG12025, Sec13, ATPsynCF6, Yif1, CG6425, mei-S332, Vrp1, PCB, babo,
Ugt316A1, Sfxn2, LRP1, CG14757, trx, cmet, cana, Klp31E, CG5355, ClpP, CtsL4, CG31683, CG18858, Ire1, Mrm2, yrt, Myo31DF, CG6094, CG3651, Gyf, CG32452, ArfGAP3, PlexB, l(3)04053, CG7369,
fl(2)d, CG13339, CG9776, CG14645, Tfb1, Arc2, Cen, CG2617, Cdc23, CG6695, CG31125, pie, Wdfy2, Tmem18, DUBAI, CG15739, BORCS5, CG17698, CG9338, CG12054, ATPsynC, Girdin, MnM, Ptpa, CG9662,
CG15412, ZnT49B, CG8778, prod, brm, Arl1, yki, Gpat4, CG10628, Dus3, CG31687, UbcE2M, Dhps, ms(3)K81, Rb97D, CG5500, Surf6, RhoGAP92B, ana3, CG8839, east, PIG-K, CG4049, CG3253, mthl2,
TM9SF3, Cdc27, RNASEK, Ten-m, Neurl4, CG31548, CG12170, Cap-D2, Bub3, PNPase, Gprk2, alpha-Man-Ib, Pdhb, CG10375, CG10214, His3.3A, CG14036, ttm50, CG2712, Spf45, Grip71, Faf2, CG7879, Tmep, CG17065,
CG7668, Cpsf6, P58IPK, Klp10A, CDK2AP1, abs, CG14641, Ufd4, RpL10Ab, CG5946, CG11597, CG10376, CG10343, psidin, PIG-L, mRpS22, CG5003, alien, Try29F, CG18661, CG12581, noi, Vha26, RhoGAP71E, CG7656,
mthl1, SNRPG, sgll, CG2993, MED7, Cap-H2, Taldo, CG3735, Sac1, Psf1, Ctr9, Nt5a, Not1, Nt5c, CG5292, Echs1, Noa36, Hrb98DE, Nab2, BRWD3, Scsalpha1, CG9467, CG8526, pyx, CG33229,
CG1792, Mnat9, EMC10, mRpL11, HtrA2, CG42724, CG10286, Atg13, Yeti, CG32318, RpL24-like, CG5276, Cdk2, CG1607, Nf1, cl, CG7382, spict, CG5776, RpL38, dpr19, CG33303, sud1, PIG-S, CG11168,
Rrp42, Prosbeta1, CG5846, CG4658, ND-B17, Mtr4, Max, Mettl5, CG42374, SMC5, CRIF, muc, CG1142, eIF1A, Vps39, CG11601, bmm, Tdrd3, Mvd, CG2100, CG1236, trem, idc, NiPp1, CG6805,
CG7747, Atg9, ro, T48, mRpS26, fsd, Pex13, CG13698, oxt, CG13807, CG3156, CG18273, RpS15, CG4927, CG31637, Tl, CG5510, step, pzg, CG12974, CG31636, Ube4A, MED4, Pomp, CG11248,
Als2, CG7639, mRpL13, CG10602, ix, CG12384, RpL15, CycB3, l(2)k09848, CG7849, CG10395, Ythdc1, CG12010, bgcn, Exn, yem, Ctl2, U4-U6-60K, CG7564, Hsl, Ate1, Bdbt, CG6766, XRCC1, CG3309,
Prp31, Msh6, rdog, kibra, cindr, PhKgamma, Sf3a1, Irc, Hsp60A, CG1416, nop5, l(2)k14505, RpL30, Adss, Ddrgk1, smg, CG5087, melt, Hpf1, Naprt, RhoU, Naxe, CG40045, CG42748, Tapdelta,
Tlk, Rala, CG13784, CG40228, kek4, Dis3, Rrp5, lqfR, CG13850, Shark, Sfxn1-3, CG9992, CG4239, oys, COX7C, CG14990, PGAP2, Clp, RpS3A, Gprk1, Coa8, CG14818, Spf30, Mis12, CG9953,
Fis1, Grip75, MCU, Vps2, Exo84, mei-41, aurB, TH1, Stam, ScpX, CG17597, UQCR-11, eIF4EHP, CG18428, Cul2, tun, CG8249, ATPsynO, RpL24, CG16957, Vha68-1, mTor, dachs, CheA29a, Kpc2,
hrg, Pgant35A, Haspin, CycH, l(3)neo38, sordd1, pho, CG7289, CG15362, CG1764, CG1622, CG33217, mor, Hel89B, ninaG, Sptz, Mms19, Kat60, Dap160, pths, MESR3, Plod, CG10274, CG32679, CG17841,
nmo, Pop4, CG5674, H, dco, COX7AL2, tst, CG6962, CG31368, Ndfip, Krn, CG7484, Mcad, Ank2, CG32243, CG11357, alpha-Man-IIb, IFT46, SLC5A11, CG8419, Su(H), CIAPIN1, U3-55K, TppII, ND-MWFE,
CG4497, Srlp, Aos1, CG42788, CG13551, CycK, RpL23, CG13531, Polr2F, Nup62, CG7997, Gyg, CG44245, CG8026, CG45085, Rgl, IKKbeta, CG5013, CG31523, CG17490, l(3)87Df, CG46281, CG46280, x16, Tfb5,
SelT, CG5188, CG31917, Sirup, Grasp65, CG7227, CNBP, CG9849, eIF3c, CCHa1-R, CG10555, CG31021, CG2246, Ranbp16, Shrm, Kr-h2, CG9171, CG9154, Csk, RIOK2, GlnRS, CG10064, mRpL39, Prosbeta2, Rheb,
CG2931, Actn, rdx, qm, Srp19, CG14834, RabGGTa, RpS21, sll, mRpL27, RpL27A, CG15435, CAP, Orai, ksr, slx1, MED31, CG9775, hrm, CG1344, gw, TER94, Polr2J, CG3857, CG3587,
CG15141, D19B, CG43293, CG46302, CG40439, rdgBbeta, ND-AGGG, PRL-1, EndoGI, barc, Aef1, sicily, mtSSB, usp, mth, Su(z)12, Ptpmeg, Pfdn6, CG4313, CG3104, Tim17b, MED21, CG14464, Nubpl, ThrRS,
Patsas, CG1582, CG15208, pyd, Mapmodulin, CG11964, Lnk, Elp1, Rtnl1, CG43711, CG31342, alpha-Cat, UQCR-C2, CG15107, Pfrx, l(3)80Fj, CG17683, meigo, velo, wmd, levy, cib, Smug, Gnpat, CG5112,
P5cr-2, CG5823, crc, Mondo, RabGGTb, Sbat, Prx6a, Crk, xit, Nf-YC, CG2991, RIOK1, CG7339, CG14903, CG4882, Nipped-A, smid, SMSr, RanGAP, Hs2st, ctrip, Hus1-like, Gmppb, CG8950, Mov10,
Fem-1, Abd-B, Hcs, HDAC3, CG45100, Sin1, CG17385, shg, cpa, Pde11, RluA-2, ksh, CG14200, CG12204, inaE, Srp54k, Gen, amrt, eIF4B, jumu, ssp2, Nxf3, Meics, Dbp80, Abl,
l(2)k10201, Non1, Rpn1, CG15160, beta'COP, CG9302, IntS3, Arp10, hoip, lap, CG10055, spas, Miro, CG12093, Atg2, mtgo, kay, sstn, Plp, GlyRS, CG9799, pelo, ph-p, robls54B, robl,
CG14478, Hacd2, RhoGAP16F, Stoml2, Orcokinin, wda, Pex11c, asl, sordd2, CG15602, IKKepsilon, CG31678, Vps20, Vha16-1, Gnf1, Pits, Nuak, CG3732, gek, enok, Rich, Ddx1, stl, EMC3, Dpy-30L1,
CycB, MagR, CG12379, Mtap, CG6550, mthl15, me31B, anne, RpS26, PolA2, CG31064, ema, CG31550, CG3061, nkd, twr, CG1307, eIF2D, CG6040, CG10465, rept, mRpL21, CG34159, nemy, wap,
Usp2, ntc, IntS10, CG32264, CG10208, Utx, CG42324, Pkn, Jupiter, CG14710, lace, ND-51, CG9853, CG14647, CG13994, Nagk, RpS24, RpS11, cta, Arl4, l(3)05822, Dlc90F, PAN3, CG32486, Mtl,
Cerk, CG5611, CG34277, CG31542, CG6345, tant, Jon65Ai, crm, Mpcp2, CG43246, Snap24, CG8478, Cndp2, Grx1, Blos3, CG5001, CG32267, CG14971, CG33557, Dna2, Tpr2, GstS1, mi, RabX1, CG10874,
ZC3H3, Pus7, CG14100, DCTN1-p150, CG8833, Nxt1, vimar, CG30156, CG17002, Plekhm1, gus, Tcs5, Lac, CHMP2B, neur, Pcif1, mxt, CG11927, Rnp4F, Mcm3, nxf4, mRpL3, Graf, twin, cav,
mRNA-cap, CG32599, Mtr3, CG5516, CG4287, Tpc1, da, vas, solo, TfIIS, Boh1, Mdh1, Cnot4, SamDC, tinc, Alg1, dind, CG7706, sip2, Coprox, myo, ey, rad50, mRpS29, CG12567,
CG15098, CG15083, klar, BORCS6, Hph, CG15715, CG43658, CG41128, Fib, CG3085, ash1, Taf6, pns, CG12091, atms, Nuf2, CG44088, RpL5, VhaM9.7-b, COX8, CG10470, Fdx2, CG15012, spn-E, ND-23,
apolpp, Zyx, CG7692, CG10527, Rcc1, Ttc1, TAF1C-like, MESK2, CstF64, CG31224, CG31998, CG4174, CG13380, Men-b, CG6051, PlexA, Nf-YA, Srg3, Bet3, Prosalpha7, CG8155, CG1671, Arf6, hyx, Nipped-B,
eIF4G2, CG33111, Sec61gamma, CG12237, Oatp30B, Pgant3, Vsp37A, CG13365, RpS27A, Ip259, RFeSP, CG6479, CG11360, kel, asp, CG13893, RpLP2, d4, mew, CG15742, rho-7, CG8298, CG7546, drpr, CG15118,
CG15111, alph, CG31041, CG31279, Fntb, ben, CG17528, Clamp, CG7139, CG6966, Sumo, CG41378, LRR, Coq9, CG30496, Slmap, Bx42, Arfrp1, CG13096, CG32700, Pi3K68D, CG13689, Rab39, Pdp, elm,
MED27, Hrs, CG11858, Kdsr, fmt, CG7376, dnt, Sxl, CG13086, Maf1, mGluR, crol, cact, Mer, Usp7, Spn88Ea, Wbp2, CG10948, BckdhB, Fkbp59, CRAT, CG42564, CG15482, scny, Meltrin,
tapas, rl, Kpc1, CG42542, Slc25A46a, Cep164, CG9902, tamo, Zfrp8, Treh, His4:CG33909, His4:CG33905, His4:CG33903, His4:CG33901, His4:CG33889, His4:CG33887, His4:CG33885, His4:CG33883, His4:CG31611, His3:CG33866, His3:CG33863, His3:CG33860, His3:CG33857, His3:CG33854, His3:CG33851
